# SOX17 (SRY-box transcription factor 17)

Organism: Homo sapiens
Source: ChEA3 tissue library, cervix
Content: genes co-expressed with the factor in samples of this tissue

Co-expressed genes (300):
PGAP4, TFDP1, GJB3, SERPINB5, ZNF229, CLDN1, TMEM121, E2F7, EFNB2, AC005336.4, STK39, BTC, PERP, PLEK2, LHX1, ANXA2, BNIP3P11, TGFBI, ANXA10, PRKCQ, BEX2, ARF6, HNRNPA1P33, SOX9, RAB14,
GNPNAT1, BAIAP2L2, FKBP1A, LRRC8C, SLC9A2, CLDN7, MRGPRX3, CCDC68, F3, ALCAM, LHX6, MYH16, GSTP1, SLITRK6, FLRT3, NMU, ARB2BP, TGFA, TUBAL3, NAA50, FAM3C2P, LAMB3, ZNF732, CDCA4, STYK1,
NDFIP2, QRFPR, ACTB, THAP10, LNX2, CGB8, RSPO4, BIK, ALOXE3, ISY1-RAB43, HOOK1, S100A14, HOXA4, NETO1, EMB, PTHLH, DCBLD2, RAB38, GJB5, ADGRF4, PXN, DSG2, HNRNPUL2, ALDH1A3, MATN3,
LAMA3, EHD4, UNC5D, ITGA6, CYP4F11, OCIAD2, KCNQ5, SORCS3, ZBED2, FOXD1, YWHAB, ESX1, RIPPLY2, SLBP, RPS26P4, YWHAE, TPM3, RP11-402P6.12, HMGA1P1, ERVMER34-1, CDS1, ASIC2, INPP4B, PRR18, CCND1,
PTBP3, AJAP1, HAS2, GPAT2, YWHAQ, UAP1, ARPP19, STEAP1B, NPBWR1, GABRA5, KRT6A, PAK2, FST, ARHGEF35, FHOD3, RHOD, DSTN, FBXO45, C1orf116, PLPPR5, OR2W3, EMP1, XIRP2, AK4, TMEM125,
PEAR1, STEAP1, FGFBP1, ANKRD20A10P, RP11-111F5.2, ANXA3, BNC1, CAPN2, GJB2, WIF1, COL22A1, BCRP4, BNIP3P17, VSTM2L, EVA1A, TBX18, RP11-1070B7.2, TNS4, BLCAP, HTR1B, HMGA2, VAPB, FGF5, THBS1, OVOL2,
RGS20, CDH3, EPCAM, GYG1P1, NKX2-4, VEGFC, GALNT3, CORO1C, BEX1, LAMC2, PGAM1, GPR39, DNAJC5, KDF1, CAP1, PSPC1P2, NHLRC1, TSPAN1, C18orf54, UBE2R2, GYG1P3, ZNF878, CDH1, KCTD12, IGFBPL1,
MBOAT2, FBXL21P, SUMO3, SLC9A1, CDC50B, HOXA1, ERO1A, PLXNA2, PORCN, RPL7AP28, PPP1R14C, FERMT1, PSMC1P9, KHSRPP1, NKX1-2, FAM219A, AC008522.1, KRT19P1, CDC42, INSYN2B, HTR7, SZRD1, SERPINB2, KRT7, SH2D5,
SERINC2, KPNA3, ZNF658, CDHR1, AC087762.1, UBE2D2, NET1, S100A16, GPR180, CD109, YWHAZ, UBE2K, PPIAP9, ELK3, CXorf49, CXorf49B, KLK14, ADAM19, ARL2BP, CALM1, CPNE4, SERPINA5, CPOX, RP11-478C6.6, CYGB,
CST6, GS1-44D20.1, BICD2, CTSV, HNRNPA1P8, ACTG1P11, ACTG1P2, DUX4L34, MSN, PHYHIPL, CTC-454I21.3, BNIP3P4, RPSAP52, BMAL2, BMS1P13, DCK, PPP1CA, ARL4C, P2RY2, PNLIPRP3, RP11-85G20.2, RMI1, RBM46, PTPN1, CCND2,
B4GALT5, MYO1B, RAB27B, RAB10, SMOC2, HSD17B3, CYP24A1, ELAVL2, APCDD1L, C14orf39, TCF19, RP11-83M16.3, TMED7, S100A2, AD000091.3, RP11-1365D11.1, RP11-420K14.3, SERPINB7, IRF6, STK24, PTPRZ1, GPR87, IGKV1OR-2, MRPL30P1, AFAP1L2,
DCAF12, OSTF1P1, TRNP1, ACTG1, GJB6, IL20RA, RP11-312J18.5, PCNPP3, NRCAM, PTMA, PCDHAC2, RAB7A, ARL6, COL17A1, LL0XNC01-221F2.2, FAM3C, ISM2, SOX30, PCDHAC1, HSPE1P3, POPDC3, GPR150, EPHB2, KLHL2P1, HMGN2P31
